Regulator: Tlx2 (T cell leukemia, homeobox 2)
Species: Mus musculus
Database: RegNetwork

Targets (626):
1700008O03Rik, 1700036G14Rik, 1700067K01Rik, 2210408F21Rik, 2310010J17Rik, 2410004I01Rik, 2410006H16Rik, 3110015C05Rik, 3110039M20Rik, 3110056K07Rik, 4930434J06Rik, 4930511M06Rik, 4930556M19Rik, A930004D18Rik, Ablim3, Acin1, Adamts15, Adcy1, Adra1d, Ahdc1, Alx1, Amer3, Amigo3, Anapc15, Ankrd40,
Ano4, Arhgef12, Arhgef26, Arih2, Arl5c, Arl6ip5, Armcx3, Asxl2, Atp13a1, Atp2b3, Atxn10, Atxn7l1, Aven, B3galt4, B930018H19Rik, Baalc, Bach1, Banp, Barhl2, Bbln, Bckdk, Bcl9, Bdh1, Bhlhe40, Bpi,
Bscl2, Btbd16, Bub1, C8a, Ca9, Card6, Casp7, Casz1, Cbfa2t2, Cbfa2t3, Cblb, Cbx5, Ccdc13, Ccdc6, Cdhr1, Cela1, Celf6, Cep120, Cep41, Chd7, Cherp, Chmp1a, Chmp2b, Chst3, Chst8,
Cilk1, Ciroz, Clcn5, Cln3, Cnot1, Cog5, Col16a1, Col4a2, Coq8b, Cpap, Cpe, Cpsf7, Creb1, Crem, Cspg4, Csrnp2, Ctf1, D830032E09Rik, Dab2ip, Dcc, Dctn1, Ddx17, Ddx19a, Depdc5, Dguok,
Disp3, Dixdc1, Dlgap1, Dmrta2, Dnah5, Doc2g, Drc11, Dsg1a, Dsg4, Dusp14, Dusp22, Ece2, Ecel1, Efnb3, Ehbp1, Elfn2, Ell3, Epc2, Eppk1, Esrrg, Exoc6, Exosc6, Fam131a, Fbxo39, Fen1,
Fezf2, Fgd6, Flrt2, Fmn2, Fmo2, Fndc5, Foxl2, Frey1, Fut8, Fxyd4, Gabpa, Gabrg3, Galnt16, Galt, Gap43, Gata3os, Gata6, Gatad2a, Gbx1, Gfra1, Glis3, Gm15417, Gm1653, Gm16861, Gm3279,
Gm833, Gm973, Gpatch4, Gpc4, Grik3, Grxcr2, Habp2, Hdac3, Helq, Herc4, Hes7, Hivep2, Hnrnpul1, Hoxc11, Hps1, Hsdl2, Hspa4l, Hspb6, Htr7, Htra2, Il11ra1, Il13ra1, Ilf2, Ilkap, Ing3,
Itga3, Itgb6, Itgb8, Jade1, Jade2, Jkamp, Jph1, Junb, Kat2a, Katnbl1, Kcnj1, Kcnk10, Kcns3, Kctd1, Kctd15, Kctd17, Kel, Kif26b, Kif5c, Kis2, Klhdc1, Klhdc8a, Ksr1, Lce1c, Lcn10,
Ldb1, Liat1, Lin28a, Lingo4, LOC433944, LOC629393, Lrp12, Lrp2, Lrp4, Lrrc15, Lrrc20, Lrrc41, Lrrc4c, Lrrtm2, Ltk, Luc7l2, Man2a2, Map3k2, Mapk4, Mcf2, Mep1a, Mfap4, Micu3, Mideas, Mir106a,
Mir18b, Mir1900, Mir1903, Mir1928, Mir195a, Mir19b-2, Mir200a, Mir200b, Mir20b, Mir2136, Mir2137, Mir2861, Mir28b, Mir300, Mir3082, Mir3094, Mir350, Mir363, Mir376a, Mir376b, Mir376c, Mir378c, Mir381, Mir3960, Mir3968,
Mir3969, Mir429, Mir453, Mir455, Mir487b, Mir497, Mir5046, Mir5110, Mir5128, Mir539, Mir6237, Mir6350, Mir6361, Mir6378, Mir6382, Mir6387, Mir6395, Mir6405, Mir6407, Mir6410, Mir654, Mir669n, Mir691, Mir694, Mir717,
Mir92-2, Mm2pr, mmu-miR-106a-3p, mmu-miR-106a-5p, mmu-miR-1197-3p, mmu-miR-1197-5p, mmu-miR-124-3p, mmu-miR-124-5p, mmu-miR-148a-3p, mmu-miR-148a-5p, mmu-miR-150-3p, mmu-miR-150-5p, mmu-miR-153-3p, mmu-miR-153-5p, mmu-miR-154-3p, mmu-miR-154-5p, mmu-miR-1843a-3p, mmu-miR-1843a-5p, mmu-miR-1843b-3p, mmu-miR-1843b-5p, mmu-miR-187-3p, mmu-miR-187-5p, mmu-miR-18b-3p, mmu-miR-18b-5p, mmu-miR-195a-3p,
mmu-miR-195a-5p, mmu-miR-1966-3p, mmu-miR-1966-5p, mmu-miR-19b-2-5p, mmu-miR-19b-3p, mmu-miR-200a-3p, mmu-miR-200a-5p, mmu-miR-200b-3p, mmu-miR-200b-5p, mmu-miR-208b-3p, mmu-miR-208b-5p, mmu-miR-20b-3p, mmu-miR-20b-5p, mmu-miR-299a-3p, mmu-miR-299a-5p, mmu-miR-299b-3p, mmu-miR-299b-5p, mmu-miR-300-3p, mmu-miR-300-5p, mmu-miR-3074-2-3p, mmu-miR-3074-5p, mmu-miR-3075-3p, mmu-miR-3075-5p, mmu-miR-3078-3p, mmu-miR-3078-5p,
mmu-miR-3079-3p, mmu-miR-3079-5p, mmu-miR-3080-3p, mmu-miR-3080-5p, mmu-miR-3081-3p, mmu-miR-3081-5p, mmu-miR-3082-3p, mmu-miR-3082-5p, mmu-miR-3094-3p, mmu-miR-3094-5p, mmu-miR-3098-3p, mmu-miR-3098-5p, mmu-miR-3102-3p, mmu-miR-3102-3p.2-3p, mmu-miR-3102-5p, mmu-miR-3102-5p.2-5p, mmu-miR-323-3p, mmu-miR-323-5p, mmu-miR-337-3p, mmu-miR-337-5p, mmu-miR-344-3p, mmu-miR-344-5p, mmu-miR-350-3p, mmu-miR-350-5p, mmu-miR-3572-3p,
mmu-miR-3572-5p, mmu-miR-363-3p, mmu-miR-363-5p, mmu-miR-365-2-5p, mmu-miR-365-3p, mmu-miR-375-3p, mmu-miR-375-5p, mmu-miR-376a-3p, mmu-miR-376a-5p, mmu-miR-376b-3p, mmu-miR-376b-5p, mmu-miR-376c-3p, mmu-miR-376c-5p, mmu-miR-377-3p, mmu-miR-377-5p, mmu-miR-379-3p, mmu-miR-379-5p, mmu-miR-380-3p, mmu-miR-380-5p, mmu-miR-381-3p, mmu-miR-381-5p, mmu-miR-411-3p, mmu-miR-411-5p, mmu-miR-429-3p, mmu-miR-429-5p,
mmu-miR-455-3p, mmu-miR-455-5p, mmu-miR-470-3p, mmu-miR-470-5p, mmu-miR-485-3p, mmu-miR-485-5p, mmu-miR-487b-3p, mmu-miR-487b-5p, mmu-miR-496a-3p, mmu-miR-496a-5p, mmu-miR-497-3p, mmu-miR-497-5p, mmu-miR-509-3p, mmu-miR-509-5p, mmu-miR-5129-3p, mmu-miR-5129-5p, mmu-miR-539-3p, mmu-miR-539-5p, mmu-miR-540-3p, mmu-miR-540-5p, mmu-miR-5618-3p, mmu-miR-5618-5p, mmu-miR-654-3p, mmu-miR-654-5p, mmu-miR-665-3p,
mmu-miR-665-5p, mmu-miR-668-3p, mmu-miR-668-5p, mmu-miR-680, mmu-miR-693-3p, mmu-miR-693-5p, mmu-miR-698-3p, mmu-miR-698-5p, mmu-miR-758-3p, mmu-miR-758-5p, mmu-miR-871-3p, mmu-miR-871-5p, mmu-miR-873a-3p, mmu-miR-873a-5p, mmu-miR-876-3p, mmu-miR-876-5p, mmu-miR-92a-2-5p, mmu-miR-92a-3p, Mov10, Mpdz, Mroh8, Mrpl47, Mrpl51, Mt2, Mterf2,
Mtnap1, Myl1, Mymk, Myo7a, Myog, Ncoa4, Ndufs3, Net1, Ngrn, Nicol1, Nit2, Nkd1, Nkx2-1, Nlgn2, Npffr1, Nppa, Npy, Nrp1, Ntf3, Nudt8, Nup153, Nup98, Obsl1, Ogfod1, Olfm4,
Onecut2, Opa1, Or6b1, Or6b2b, Or6b3, Osbpl7, Otc, Otp, Pan2, Pappa, Pcdh18, Pced1a, Pcgf2, Pcnp, Pde10a, Pdlim1, Per2, Pfdn2, Phc2, Phf20l1, Pik3cd, Pinlyp, Pitx2, Pkhd1, Pnp,
Podn, Polr3e, Porcn, Ppp1r17, Ppp1r1b, Ppp2r1b, Ppy, Prdx6, Prickle2, Prr14l, Prrg4, Psmb9, Ptch2, Ptf1a, Ptpn5, Pus7, Pyy, Rab22a, Rab2b, Rab3b, Rap1b, Rapgefl1, Rasl11a, Rbm4, Rcvrn,
Retn, Rhoa, Ripply1, Rmdn2, Rmi1, Rnf186, Rpl27a, Rpl28, Rpp21, Rptor, Rtn2, Runx2, S100a2, Samd1, Satb1, Scaf1, Scarna10, Scml4, Scn8a, Sdhd, Sec62, Sema4a, Serinc4, Serp1, Serping1,
Sertm2, Setd5, Sgsm2, Shank3, Shmt2, Shoc2, Sipa1, Sipa1l1, Six3os1, Slamf8, Slbp, Slc10a7, Slc30a2, Slc35e1, Slc45a2, Slc45a3, Slc68a2, Slc6a14, Slc6a2, Slc9a3, Smim5, Smim7, Smoc1, Sncaip, Snora3,
Snord49a, Snord49b, Snord65, Snrnp40, Snrpc, Sorbs2, Spats1, Sptlc2, Stag2, Stub1, Suox, Syt10, Syt14, Syt7, Tbc1d13, Tbcc, Tdrd3, Tead1, Tenm4, Teshl, Tex261, Thbs4, Thsd7a, Thsd7b, Thumpd3,
Tll1, Tm7sf2, Tmco4, Tmco5a, Tmem123, Tmem132e, Tmem147, Tmem233, Tmem256, Tmem52, Tmem63b, Tmem64, Tmem95, Tmigd1, Tmprss3, Tnfrsf25, Tnrc18, Trpc4ap, Tspyl3, Ttbk2, Tubb4b, Tug1, Tut1, Ube2b, Ube2k,
Usp2, Usp29, Usp40, Vcf1, Vps26c, Vsnl1, Vwa1, Wdr11, Wls, Wrn, Xpo1, Zbtb3, Zbtb41, Zbtb8a, Zbtb9, Zdhhc15, Zdhhc18, Zdhhc5, Zfhx3, Zfp36l1, Zfp398, Zfp536, Zfp746, Zmynd8, Zpld1,
Zzz3
